GO term: regulation of cardiac muscle tissue development
Species: Macaca mulatta
Database: Gene Ontology annotations
Description: Any process that modulates the frequency, rate or extent of cardiac muscle tissue development.
Identifier: GO:0055024
Synonyms: regulation of heart muscle development
Parent terms: is a regulation of striated muscle tissue development
Regulates: regulates cardiac muscle tissue development
Child terms with annotated genes: negative regulation of cardiac muscle tissue development (2)
Aspect: biological process
Evidence codes: IEA electronic annotation

Genes annotated directly (1):
- JPH2 (junctophilin 2): involved in, IEA

Further genes annotated to more specific terms (2):
- FGF8 (fibroblast growth factor 8)
- FGF3 (fibroblast growth factor 3)
